Candidatus Kuenenia stuttgartensis: curated Gene Ontology annotations
Source: UniProt-GOA
Evidence codes: EXP inferred from experiment; IDA direct assay; ISS sequence or structural similarity

anammoxosome (cellular component, GO:0044222)
- KsCSTR_49500 (Cytochrome c domain-containing protein): part of, IDA PMID:25962914
- hao (Similar to hydroxylamine oxidoreductase): part of, IDA PMID:25962914
- kustd1704 (Cytochrome c-552/DMSO reductase-like haem-binding domain-containing protein): part of, IDA PMID:25962914
- kuste2860 (Hydrazine synthase subunit gamma): part of, IDA PMID:25962914; part of, IDA PMID:19558586
- narH (4Fe-4S ferredoxin-type domain-containing protein): part of, IDA PMID:25962914
- kuste2859 (Hydrazine synthase subunit beta): part of, IDA PMID:25962914
- kustc0694 (Hydrazine dehydrogenase): part of, IDA PMID:25962914
- narG (4Fe-4S Mo/W bis-MGD-type domain-containing protein): part of, IDA PMID:25962914
- kuste2861 (Hydrazine synthase subunit alpha): part of, IDA PMID:25962914

encapsulin nanocompartment (cellular component, GO:0140737)
- P0DV45 (Probable nitrite reductase-hydroxylamine oxidoreductase fusion protein): located in, IDA PMID:28263314
- enc (Diheme-cytochrome-encapsulin shell fusion protein): located in, IDA PMID:28263314

electron transfer activity (molecular function, GO:0009055)
- kustc0563 (Cytochrome c domain-containing protein): enables, IDA PMID:17049265

heme binding (molecular function, GO:0020037)
- hao: enables, IDA PMID:24302732
- enc: enables, IDA PMID:28263314
- kustc0694: enables, IDA PMID:31001586

hydrazine dehydrogenase activity (molecular function, GO:0140287)
- kustc0694: enables, EXP PMID:21964329

hydrazine synthase activity (molecular function, GO:0140304)
- kuste2860: enables, EXP PMID:21964329
- kuste2861: enables, EXP PMID:21964329

hydroxylamine dehydrogenase activity (molecular function, GO:0140305)
- P0DV45: enables, ISS

hydroxylamine oxidoreductase activity (molecular function, GO:0033740)
- hao: enables, IDA PMID:21964329; enables, IDA PMID:24302732

identical protein binding (molecular function, GO:0042802)
- hao: enables, IDA PMID:24302732
- kustc0694: enables, IDA PMID:31001586

nitrite reductase (NO-forming) activity (molecular function, GO:0050421)
- P0DV45: enables, ISS

anaerobic respiration, using ammonium as electron donor (biological process, GO:0019331)
- hao: involved in, IDA PMID:21964329

nitric oxide biosynthetic process (biological process, GO:0006809)
- hao: involved in, IDA PMID:24302732

protein homotrimerization (biological process, GO:0070207)
- hao: involved in, IDA PMID:24302732
- kustc0694: involved in, IDA PMID:31001586
